Organism: Arabidopsis thaliana
Source: Plant Cistrome DAP-seq (O'Malley et al. 2016)
Assay: DAP-seq on native, methylated leaf genomic DNA
Peaks: 10832
Target rule: peak summit from 1,000 bp upstream to 200 bp downstream of the gene start

Genes with a peak near their start (2847):
ATAF2, AT5G64790, AT1G02760, LAC12, AT1G76350, AT4G14385, PRD3, AT2G23400, PHOT1, AT5G59055, AT3G24610, CIPK22, AT1G42120, IAA31, NAC069, AT1G33050, AT3G26720, AT3G05390, AT5G33355, AT1G12790, chx28, AT2G17670, AT5G10695, AT1G20940, MP,
ATXR6, AT5G10110, AT4G24590, AT4G10450, AT1G51890, AT2G24550, AT5G17040, AT4G16920, UPL4, AT4G29640, AT1G69860, AT5G62330, AT4G14420, AT3G28610, GCP1, AT5G06590, GATL10, AT3G04270, AT2G10440, AT5G62970, AT1G76892, MEE21, AT2G19410, MPK5, AT5G23170,
AT3G13680, SPL4, AtkdsA1, AT5G47190, AT3G58380, AT4G30030, AT5G40980, AT1G23830, AT5G38390, PKT4, AT1G23270, AT3G23760, AT1G59690, SVL3, AT2G42450, VOZ2, AT4G23910, AT1G63110, DRT102, AT3G20490, AT1G52420, AT5G20170, AT-HSFA5, ZAT7, ATG2,
BGAL8, AT2G22270, AT1G16225, AT1G43010, AT2G41620, UGE3, AT4G17200, CIPK21, PYL7, AT4G02850, AT2G21780, AT4G15885, AT1G46984, AT4G10510, AT5G43960, AT3G60075, AT1G77480, AT1G74545, BLT, AT5G37860, HCF173, AT2G36550, AT1G51030, AT1G48440, AT1G10340,
CYSA, AT1G33420, AT1G57670, AT1G70350, AT5G16010, VGD1, IRX14, AT2G19710, RDUF2, AT5G47380, PP2-B1, AT1G52130, AT1G67460, AT5G32470, AT5G45880, GSL12, AT5G12236, AT5G54410, GLYI8, THH1, AT4G18950, AT1G03660, AT1G61430, AT5G42203, AT2G29800,
IRX1, NAS1, CPK5, AT1G06650, ILL5, DIR6, bZIP68, AT3G09570, TOP1ALPHA, BGL2, AT2G38152, AT4G26790, GPAT6, CNGC19, AT1G64195, AT3G02650, MYB104, AT1G55450, UMAMIT3, AT1G50790, AT1G80520, AT5G55150, AT4G37820, AT4G30050, AT2G24380,
FVE, AT1G61880, LHT1, AT3G62320, YUC8, CSLG1, AT1G13755, AT1G79030, AT2G43480, AT4G09970, CHX17, AT1G05060, AT4G32120, ACS5, CYP86C1, AT1G44000, AT4G35980, AT5G08180, MAMI, AT5G64780, AT3G10020, AT1G17620, TIL2, CAM4, AT4G39753,
AT5G07340, RHL41, AT5G26250, AT4G12940, AT3G45851, AT5G61800, AT4G30650, AT5G04267, TAF15, AT1G63510, AT4G39700, TBL33, RBL6, AT3G32180, HSP18.2, AT5G19170, AT4G34930, AT4G19460, CHX18, AT4G38140, KT1, WRKY20, COBL7, AT3G24612, AT3G49190,
AT4G12500, ROPGEF3, RLP30, AT2G33900, AT3G51265, AT5G11400, AT3G11630, WOX11, AT5G02650, CRF5, CPK14, RLP3, AT3G09405, SEN2, AT2G41473, PUR7, DI21, AT5G46780, AT1G76050, AT1G59790, AT1G74820, PUP1, SSE1, AT1G47280, AT4G34555,
AT1G77570, AT1G36970, AT1G77932, KRP6, AT1G61270, AT2G44320, AT3G15518, AGP6, AT1G13670, mtLPD2, AT5G19750, AT5G37920, AT5G10340, AT1G37020, AT4G11655, AT4G00232, AT5G40180, AT1G09410, AT3G17530, ROC4, AT4G10596, AT3G02890, URH2, ATL4H, AT2G34380,
MIR156f, AT2G07213, AT1G78170, AT1G52140, AT5G45430, AT5G05010, ABCI12, AT1G10770, AT2G18340, BRU6, AT1G68907, AT5G63000, AT2G04740, SRC2, AT1G80140, AT2G24390, AT2G18600, AT3G43180, AT1G25275, AT5G46915, WAKL1, AT5G24080, AT5G07020, AT4G29270, AT5G54365,
AT3G23330, AT4G32510, UGT74D1, AT3G25545, AT4G03292, AT5G29054, AT5G55040, AT3G21120, AT3G62860, MT2B, AT3G58400, AT1G29880, RXF12, CYP96A14P, LIL3:2, AT2G20360, AT1G15270, AT4G16230, AT4G10070, AT3G30845, CXE5, AT4G12050, TS1, AHA10, AT2G21195,
TOR, CYP71A21, FBS3, ABCB26, AT1G63980, AT5G60320, AT1G27660, AT2G03130, AT2G36280, PGK, SEC1B, RUXF, AT1G23052, Nek7, AT1G18530, AT4G36430, NF-YB4, AT3G59170, LCBK1, AT2G43960, AT1G20180, PGSIP1, SUE4, ATPMEPCRC, AT1G17430,
AT4G01380, RBL4, AT4G13540, 3BETAHSD/D1, RKD2, AT4G12731, MIR858a, ML3, AT2G27730, AT3G02590, ABCB25, AT5G38340, CKL2, AT4G37685, AT2G40860, MPK20, AT5G25320, AT5G16430, NBR1, AT5G44940, AT2G17210, CNGC15, AT1G30757, AT4G29420, UNE5,
AT1G64680, DREB2B, AT4G00030, AT3G56900, AT5G53810, SAUR24, AT4G03010, MYR2, AT3G57350, RSZ21, AT3G44713, AT1G33340, AT3G25260, AT1G57565, MDAR1, AT3G43890, REM1, AT4G25580, AT5G20858, AT5G01870, AT2G37440, PIMT2, AT5G63020, AT5G25102, AT4G05370,
ERF73, AT1G66930, CIP7, AT5G03110, AT5G13210, RECA1, AT1G10720, IRX6, AT1G03290, AT4G14226, AT5G15805, AT3G10190, MRH6, SNC1, TIM, AT1G55950, AT5G06970, AT3G05500, AT1G50659, AT5G44973, AT5G02385, emb1974, AT5MAT, AT2G38830, DAZ2,
CPK2, AT3G44765, AT2G18690, BI1, AT2G42420, AT1G60460, UGT78D1, CKS, EMB3135, AT4G00234, AT3G45850, AT4G22720, NOV, AT5G42850, CYP705A33, SLP3, AT5G53410, AT2G07440, NAC006, NADP-ME1, AT1G64625, AT4G30872, AT2G28720, AT3G22070, TZP,
BLH11, LAC10, Cpn60beta3, MEE23, PDLP7, AT5G46950, AT3G59930, AT5G38210, AT5G17610, ABCG3, AT4G32050, AT5G11820, AT2G39410, AT5G58495, AT5G41840, TDX, GAPCP-2, AT3G10750, AT5G54420, DREB19, AT5G38240, AT1G71470, AT5G52940, AT4G28650, AT1G31790,
AT4G18660, FD3, TLP5, AT5G01660, AT3G51915, HSP60-3A, AT5G26190, AT5G10590, AT3G56410, AT3G46070, AT1G49220, HO4, AT1G29100, UBP14, AT1G72700, ARSK1, FRO4, AT3G23470, AT1G32583, AT4G08730, AT2G01010, AT5G50900, AT3G51220, UBP22, CIPK8,
AT3G06880, AT2G35910, AT3G07830, AT1G34350, AT2G16730, AT4G11440, UGE5, AT5G60250, XIE, BAM5, AT5G03445, AT3G54460, AT3G25270, AT5G46600, AT1G45238, AT1G75510, AT1G80245, AT1G31370, ATC2, AT2G20320, AT3G50810, APEM9, PUP2, AT3G49060, AT5G06980,
AT3G41768, GAUT2, AT5G56368, AT4G36988, AT1G44130, AT4G02030, ARO4, AT1G72130, RUS2, XTH30, PAB6, ATMS1, AT3G19235, PAD4, EC1.3, MIR402, AT3G45040, DUT1, AT1G53820, AT5G16170, LCR50, AtCDC48C, AT1G05615, NAC073, AT5G60400,
AT5G16120, cPT4, AT1G72790, AT4G00525, ARD3, AT4G05265, AT4G23460, AT1G29465, GUS2, AT4G14720, ZR3, AT1G53950, AT5G01140, AT4G29110, AT1G32600, YLMG1-2, PAD1, AT3G61678, AT5G37210, HVA22C, AT4G26620, AT4G01270, SUMO3, CYP96A5, AT1G12850,
AT5G05960, AT1G12990, PMS1, AT4G02220, AT4G12990, PUM16, AT3G20460, AT3G47000, AT2G33705, AT2G24420, AT5G60070, NRT1:2, AT4G14225, TOC159, TPPD, AT5G43390, AT5G66480, AT4G01023, AT5G02000, CRK6, AT1G09010, AT5G42053, RUS5, AT3G27200, AT5G22890,
GAPB, AT5G52380, AT1G14270, AT1G45688, MAKR4, MEE9, AT1G51620, AT2G20690, AT1G23840, EM1, AT1G53710, HR2, AT4G12600, RR16, AT3G52620, AT4G16720, DREB2C, AT5G39940, AT4G30040, AT3G03230, CYP98A9, AT1G78750, ZCF37, AT3G47180, PRPL11,
PERK12, CAX4, PSF2, AT4G13965, WRR4, AT2G16535, AT1G30016, AT1G05450, AT5G38490, MYB99, SIP1, AT3G01060, AT4G36680, AT3G11770, DGAT3, AT2G13363, PHYE, AT1G06440, AT2G32380, PDF1.4, SOX, ZAR1, AT5G03390, AT5G54540, AT1G55040,
AT3G01410, AT2G39040, AT5G07850, AT4G33670, AT2G13125, AT5G38250, AT3G45800, AT1G56620, AT2G20780, AT1G04560, AT1G30050, AT5G65440, AT1G05310, AT1G69587, SCAR4, SAMBA, AT5G15000, DYW1, AT5G51420, AT5G40060, BIGYIN, AT1G31720, AT1G10810, MIR156d, AT5G18085,
AT3G06890, AT5G02850, GSTU18, cwINV6, ACBP1, AT4G34881, AT3G16930, APRR8, TPS02, AT3G50030, ALKBH2, AT1G77730, LPAT4, GATA17, FPS2, AT5G45428, AT5G04970, MIR158a, AT5G45210, AT5G26114, AT4G05590, AT1G16350, CYP705A9, ABO3, AT4G27595,
AT3G23180, AT1G76360, LysoPL2, AT5G15802, AT2G24755, AT2G47010, PDAT, CPK1, CYP706A7, LGT9, MYB4R1, EDA24, CM2, KCS12, AT5G39370, AT1G11684, AT1G28280, NAC071, PCR11, AT5G11325, AT4G25690, AT1G20530, AT5G26730, AT1G22700, RAB6A,
AT4G31650, SWI3A, AT1G07040, AT1G76830, SSL4, AT4G31810, AT2G42180, MIR865, MIR167c, AT3G22720, AT4G12270, AT3G45020, TGA1, RTFL9, AT1G06020, AT2G34990, AT3G07910, AT5G56975, AT4G23580, AT1G03830, AT5G38460, AT1G49150, LIN2, U2.6, AT5G27967,
AT5G38730, AT1G07190, AT5G47260, AT5G27850, RPL15, AT5G39200, AT4G29103, DRB2, QWRF4, AT4G26170, AT5G38960, AT5G33370, CID4, AT1G23680, AT4G38052, AT2G42390, AT5G10690, AT2G28105, AT5G18160, AT1G13485, AT4G20770, FLA6, AT3G17950, RAS1, ATHSRP54A,
AT5G37050, AT1G77890, AT1G27690, AT3G55050, PHB4, GSL04, AT2G15980, AT4G10955, IBR10, AT3G60420, AT5G39390, AT1G43610, PAC, AT2G18193, AT2G05350, AT1G68980, AT2G02970, AT1G13520, SNI1, AT3G23350, PAD2, AT2G38580, AT5G66675, AT5G56770, IMPA-5,
AT1G71140, UMAMIT28, AT3G53980, AT5G60060, AT4G27640, AT5G41110, AT5G25585, GSL09, AT4G29710, APX6, AT3G46240, AT2G05810, AT1G73770, AT4G11580, ARAD2, KDTA, CP29, AT2G23900, PPa1, AT3G50290, TAFII21, AT5G04160, DIN9, IQD26, AT3G26922,
RABA3, AT1G57580, AT2G19893, AT4G22370, AT1G64010, AT1G74140, MEF18, BPM4, AT1G78840, AT1G66260, GUN5, UTr7, AT3G10930, AT3G58880, AT1G69523, AT1G53200, AT1G13920, AT1G03440, GRF8, TCP10, AT5G03460, BHLH100, WNK5, AT5G08500, AT2G37700,
AT1G14225, AT5G55450, AT3G58290, ABCA3, AT5G35540, AT3G10770, AT1G05330, AT5G53588, AT3G05350, FUT11, AT4G02760, AT5G61750, AT4G05620, AT4G11700, SYTD, RER1, AT2G28970, AT3G16510, AT1G66490, AT4G37710, AT5G04800, AT1G71490, AT2G44580, AT2G34820, AT1G75600,
AT5G35580, AT1G66810, AT1G66780, AT2G01780, AT1G74870, AT3G46610, AT1G23910, UNE2, AT3G01570, AT5G47928, AT5G26180, HMT2, ZIP9, CYP710A3, AT4G00040, TOC75-I, AT2G05320, AT3G29340, TRFL3, AT5G24940, AT4G08351, AT4G09647, AT4G11210, DCAF1, AT1G66910,
AT2G29870, DDI1, AT1G07460, AT1G48510, TET5, AT1G15610, UMAMIT10, AT4G03260, KOB1, AT4G30100, AT3G11070, AT5G44990, CAM6, AT1G01080, AT4G17260, AT3G49051, AT1G74750, AT3G15860, MIR391, AT5G11710, AT3G50190, AT3G13898, CAF2, AT2G34020, PUCHI,
AT1G42980, AT3G59110, AT4G10480, OLEO2, EMB2752, CYCP4;1, ARI12, AT3G19310, AT3G20898, AT5G60285, AT2G28730, AT5G13610, ABI5, AT2G22520, AT3G19508, AT1G50890, maMYB, NIP6;1, AATP1, MEE66, AT3G51200, CDI, SCRL8, AT2G01023, FBA2,
AT3G01572, AT1G56555, ARC3, AT1G10180, AT3G15080, AT5G17760, AT5G25265, G3Pp2, AT3G12502, PTAC3, MEI1, GILP, HDA18, ABCC10, SAUR15, MEE5, BAM1, AT1G06270, AT3G14172, RNR1, AT1G21651, AT1G44820, CTL2, AT1G13195, AT1G28390,
RAC10, AT2G17280, AT5G42410, AT5G11027, AT3G47040, AT2G01370, ABC4, AT1G71460, AT3G41762, AT3G48210, AT4G19240, AT3G17460, HCAR, PP2-B12, AT4G07932, AT4G22250, AT1G29290, PIRL2, ENDO3, MEE57, CAP1, AR192, AT2G04840, AT4G33890, MYB120,
MNS2, UBC27, AT3G62850, AT5G14990, AT4G31030, WRKY46, AT4G27400, AT1G04800, UGT84A2, AT1G04910, MEE8, AT4G39420, CPK26, AT5G46680, AT3G44805, AT4G39300, chr31, AT4G14190, AT4G15955, AT4G05540, AT5G03380, GPX2, AT5G51812, AT1G61770, AT5G34581,
AT2G23834, AT3G56180, WOX10, AT3G45730, AT5G55380, 5PTase12, HSF4, AT4G27435, AT2G21110, TFIIB, AT1G30910, FTSH12, AT2G37220, AT5G10336, AT2G37320, AT2G45260, AT1G76460, A/N-InvA, AT1G50800, HIR1, AT1G49100, MIR2111a, AT4G30310, AT1G61360, UGT80B1,
AT2G28270, IPT2, AT5G18180, AT1G78940, AT2G38790, AT1G28610, AT2G39855, AT4G12820, HOS3-1, AT3G56891, AT3G08670, AT2G42470, AT1G53180, AT5G26790, AT1G58090, AT4G35750, AT2G44400, MAKR3, GNL2, ABCI16, AT3G46260, AT3G49200, WRKY71, AT1G03920, ECT8,
AT1G12460, AT5G02160, AT4G14251, RLP21, FAB1B, AT1G34360, RBL, BOR5, AT4G27885, AT4G09120, SAUR27, AT5G41120, AT5G05420, AT3G28460, AT3G13432, AT4G12240, AT1G55240, VIK, AT3G51690, BZIP9, TKI1, AT2G21640, AT1G06645, BAP2, AT5G26760,
TBL19, AT1G51910, UMAMIT36, AT5G31412, AT4G04090, AT4G30097, AT1G09370, ABCB3, AT5G65274, AT5G53540, AT1G55205, ALMT6, AT5G54450, RL5, AT5G60460, AT4G11160, LEA, AT5G04700, GSTF12, AT3G19940, NFU1, AT5G48690, AT5G14610, AT4G26483, AT4G26550,
AT5G14995, MAN6, pBRP2, RPP27, AT1G11810, AT3G46890, AT2G20030, NdhN, AT3G51632, AT5G66710, AT4G19829, AT1G29660, AT3G03510, AT1G47497, NRAMP6, PHS1, NF-YB8, OPT5, AT3G18570, AT3G12850, DEP, AT4G30380, SEC3A, AT2G32760, HVA22D,
AT2G16220, AT5G42150, AT2G03460, AT4G01810, TT16, AT1G20800, AT3G17626, RGF5, AT3G63360, AT2G01755, AT1G01450, AT3G25014, C/VIF1, AT2G16360, AT4G31620, AT1G10800, LCR4, AT1G19040, AT5G38396, HDR, SEOR1, APL, BZIP34, LHT7, AT5G44850,
WAKL7, AT4G16030, AT5G55650, XTH10, AT4G19250, CRK36, AT2G30930, AT2G43500, AT2G26160, AT5G23535, AT1G08165, AT1G58122, AT4G26480, AT3G12540, ABCC15, PDCB1, AT5G10946, AT5G30520, AT1G52470, AT1G48400, BRXL1, AT2G20784, AT1G10717, bZIP42, AT1G20750,
ACP4, AT4G13220, AT4G33820, PAH2, RPA70C, AT1G50440, AT1G78520, AT4G16355, AT2G39170, AT5G18130, AT3G08530, PTAC16, CPK24, AT3G45330, AT2G18196, EXPA4, CXE18, IDD12, AT5G55505, AT1G66220, AT4G03590, AT3G48940, AT3G05170, AT4G10110, ALE2,
AT5G17700, AT3G60245, AT3G06640, AT5G20181, AT5G23760, AT1G33290, AT3G28190, LEW1, AT3G17900, HBT, CYP707A3, AT1G47271, AT5G44265, AT2G37070, AT2G33855, AT4G33480, AT3G46668, AT1G29580, ARFA1E, SHT, AT1G53801, AT4G39020, AT1G62820, EXPA11, EMB2820,
AT2G45412, OSH1, AT3G28223, PEX11D, AT2G42190, AT1G75060, AT5G41780, AT5G11700, AT5G02460, AT4G39870, ARI16, AT1G68680, AT5G63220, CSLB02, UPL6, CYP76C6, MIR847, LUL2, AT3G54000, AT1G29200, AT5G18900, AT1G51380, AT2G02890, WIH3, AT1G73760,
AT5G25340, GAE2, AT4G39290, AT4G10030, PIS1, AT5G39581, AT3G29040, AT1G53815, CER10, AT1G53550, PTEN1, AT5G42200, AT4G14320, AT2G44390, ANNAT7, AT4G30640, ASN3, AT5G45480, AT2G03580, AT2G41415, PGM, AT5G49800, AT2G05060, AT5G52750, AT5G09876,
AT3G57960, AT2G25605, AT5G15400, AT5G27230, AT3G21130, AT1G74860, AT3G60320, AT1G41820, AT5G24040, UBP18, AT3G14240, AT3G04150, ERF8, AT1G65830, AT4G28450, UCP2, AT1G13480, AT5G08340, AT3G49630, AT3G36659, AT3G62080, CTC1, AT1G61150, AT3G22160, AT2G39640,
AT5G54930, AT1G07920, AT5G26300, AT4G39865, AT1G16025, AL7, FRS12, AT2G25800, AT5G26150, SAG101, AT5G55950, AT5G57565, AT4G23915, PIRL5, AT1G17080, ADF3, MAN2, OHP, AT2G43865, AT2G14095, AT2G41150, AT2G30945, AT1G01890, AT4G14270, AT5G38310,
PTR4, NF-YB5, ECP63, AT1G71180, AT1G75070, AT1G06450, AT5G15110, AT4G00165, TRFL4, AT4G24231, UNE14, RABA2b, SDG35, AT3G44400, SHM6, AT1G13750, AT3G43623, AT1G15760, ENODL16, STP6, AT2G15420, AT1G58602, AT4G30770, AT1G18980, AT3G14710,
PGM3, PTAC2, KIN11, AT3G45390, ALAAT2, AT2G27740, EMB1895, AtS40-3, NAP1;4, AT4G35840, AT3G44380, AT1G01880, AT2G37470, AT4G17098, TIM23-3, AT4G03175, AT2G45020, STP9, AT1G21528, AT2G30050, AT3G52700, CRK26, ICE1, ATS1, AT5G11680,
AT3G45320, AT5G13880, AT2G16300, AT3G05935, AT1G05930, AT5G18910, AFP2, AT3G20200, AL3, AT3G22540, AT5G41060, AT1G52660, AT1G16489, AT5G04170, AT5G47790, OFP13, AT1G27480, AT2G44710, AT2G18590, AT4G34220, AT1G70810, AT5G11730, AT2G46490, AT1G30972, GA2OX4,
E13L3, AT4G35670, AT3G62730, AT1G04810, AT1G05270, LBD13, ATOBGM, AT2G19582, AT1G14230, AT5G09850, RLP54, AT2G28040, AT4G33390, AT3G43250, AT4G17020, AT4G16790, AT1G77460, GAD2, AT1G33170, MYB27, AT2G26920, AT1G75260, CRK28, AT5G53635, AT1G63105,
TPK4, CHR34, AT3G49400, AT3G32905, ABO6, AT4G29620, AT2G16005, AT1G53705, OEP16-3, CRK12, AT1G64330, AT5G18780, AT2G17500, AT2G04900, AT1G21480, EMB2773, THO1, NUDT24, AT5G03440, AT2G15740, AT3G60110, PPR336, AT3G19790, AT2G24400, AT2G29790,
AT2G20921, ABCA7, AT5G04070, AT1G21660, AT1G51040, AT3G20160, PPC3, AT5G03900, AT3G63230, AT3G58430, AT4G19191, AT3G11060, CRK13, LCR45, AT3G54070, AT2G14690, AT1G25375, AT4G20095, GH9A1, AT5G02520, WIN1, ALDH22A1, TED6, AT5G24240, SRF4,
ASF1B, SLAH1, AT1G61760, HAC2, ATCHX5, AT3G51660, NACA5, FLA9, SECA2, AT1G29210, AT5G51080, CDT1, TBL23, AT1G58037, AGL102, AT3G15040, UGT71B1, AT3G61210, AT5G26630, AT5G23510, AGL87, AT5G47070, AT3G18840, AT5G58610, AT4G08160,
AT2G05753, AT1G56140, AT1G16290, AT5G10150, AT1G32140, AT1G62630, AT1G01210, GAPA, AT1G52325, AT4G22440, AT5G38610, AT2G44925, RAB1A, AT1G69900, AFB4, AT5G25470, AT5G52530, AT1G18060, AT5G46530, AT3G24580, AT5G64980, AT4G26060, TIM50, AT1G15385, AT1G54550,
AT5G18920, AT1G53030, CIPK26, AT2G33796, AT3G44620, ABCG39, AT5G51680, SRP2, AT5G35660, AtSec20, AT3G09020, AT2G19920, APX3, MAP65-2, MBD11, AT1G64600, RSH2, AT3G50160, SAUR20, AT3G61300, AT3G11320, AT4G24170, SIP2, AT5G46970, ROT3,
PAP28, GUS3, AT1G48820, AT5G35740, AT5G61050, CYP705A22, AT2G28426, PMZ, AT3G49640, MIR413, AT5G46105, CAX6, AT1G04645, AT1G29025, AT2G46230, ATL43, MUS81, TSO2, AT1G13310, AT5G41860, AT1G62770, AT1G56460, AT2G21200, AT5G45320, AT1G72880,
AT1G19020, SHN1, arpc2b, AT5G15180, AT4G27390, GLN1.3, AT3G60080, AT3G28980, HMGB2, AT2G16870, PP2C5, AT5G08560, BRIZ2, AT1G45240, AT3G10590, AT1G69550, AT5G25280, HVA22H, QUA1, AT2G34200, AT5G02070, AT1G07400, AT3G42728, CLV3, HAP13,
AT3G58150, AT1G69460, AT4G16930, CCR1, AT1G28680, MAK10, AT3G56160, AT2G38380, CRK8, QRT2, AT1G31772, AT3G05327, AT3G52920, AT4G34215, AT3G17620, AT4G35837, AT5G06520, AT4G13495, AT2G15640, AT1G35220, AT1G77230, AT4G37860, SIM, CAT9, HSFB4,
AT3G15070, AT5G48740, PKS2, EXO70H7, BRI1, AT4G24300, AT1G71970, KNAT4, AT1G13380, TTN8, AT1G23450, AT3G13760, AT3G45220, AT5G48430, AT2G26940, PANC, AT5G57640, AT3G09160, EDE1, AT1G08180, AT1G75810, AT3G13020, AT3G53490, LCR1, AT1G76200,
AT1G49110, AT3G62840, ATCSLA15, CYP71B29, AT4G34360, AAC3, AT4G36790, AT1G60505, AT4G13680, AT1G33360, AT1G31258, AT1G78860, AT1G47540, PP2-B8, AT2G38900, IRX9, AT4G02200, EXPA10, AT2G46640, AT2G38590, DGR1, AT5G39330, LHCB3, GATB, AT1G52855,
AT4G31690, AT2G24680, AT1G18390, AT1G29220, AT4G18450, ARC6, AT1G80380, AT5G10880, ARP2, AT4G04925, AT5G20840, AT5G51580, AAT, AT4G14260, AT1G48315, AGP9, HVA22F, UGT76E1, PAG1, BAM4, PLA2-GAMMA, AT2G19210, TCP12, AT5G53030, ASG3,
AT3G51730, BIM3, SPP2, AT3G60647, AT1G53220, UMAMIT30, RPD1, MC3, RALF1, AT5G57060, CYP89A6, PLDALPHA2, MTM1, GMI1, AT5G54370, AT3G63220, AT1G72960, AT5G26810, AT2G39650, HYH, AT4G28150, MEE13, NTL, AT4G13160, ZFP11,
ATPMEPCRD, AT1G72420, AT5G65880, AIP3, AT4G04404, PUB54, AT5G18320, ARPC1A, AT2G42520, RTFL19, AT1G58120, AT1G67856, FH19, AT4G20200, UGT76E12, VAMP728, AT4G24430, AT4G32640, AT3G17845, NSP3, AT5G44760, AGD9, AT1G20760, CPL5, RCI2B,
AT4G10860, UBC33, AT4G17210, AT4G14330, PUM23, RPN12b, AT1G60570, AT5G47530, AT1G58245, AT2G21760, AT1G23460, AT5G63180, HEMD, AT3G59320, AT2G36920, DAU1, AT2G18670, AT4G06744, QWRF9, AT1G17960, NAC083, AT1G68970, AT1G66110, AT1G62170, AT5G35370,
ANNAT8, CYP96A11, AT5G48710, PHYD, AT4G25930, AT1G70420, AT1G20170, AT2G05370, AT3G05152, MAP2B, SK21, AT1G64107, AT3G45510, AT3G02100, AT2G20500, bZIP4, CYP71B23, AT4G11680, GRXC1, AT4G11590, AT5G37540, AT4G12735, AT3G01760, ZTL, AT3G20220,
AT5G66890, AT2G43890, PCR1, AT5G47510, AT3G46901, AT1G03390, AT2G03610, AT2G19700, AT2G25300, EID1, AT2G08986, AT2G39750, AT1G75920, AT3G53470, AT5G46130, AT5G44770, PIA1, AT1G62181, AT2G35605, AT5G25400, AT1G26970, AT3G01430, AT1G12730, AT5G28190, CTF7,
AT3G03870, PLDDELTA, AT5G39365, AT4G33280, PRA1.F1, AT1G09900, AT4G15040, CT-BMY, AT5G25100, CYP86C2, TAAC, AT2G04050, AT4G33960, AT4G05270, AT5G03310, AT1G08910, AT5G51310, COBL1, AT1G53450, AT2G46308, MSH3, AT4G21192, NAC046, AT5G22850, AT4G39780,
AT5G41270, AT3G08505, AT5G16520, AT3G45740, AT1G43910, AT5G24316, CRD1, AT2G25670, AT1G26930, GSL05, AT5G54130, TOM20-1, AT5G25790, ISI1, SKS1, ABCB21, AT1G06630, PUM9, AT3G20155, PEL1, AT1G30755, AT5G37140, AT5G39670, AT5G03668, PRA1.B4,
AT3G60560, AT1G63360, AT1G13160, AGG3, AT3G19430, AT2G34290, AT5G42092, XTR6, AT4G30790, GASA5, BCS1, LCD, AT2G02660, EXPA23, AT2G44090, AT5G10980, AT5G11290, SPL2, GC1, AT1G14060, AT5G42010, PRP39, LHY, VSR7, AT1G30680,
CDS2, AT5G59250, AT5G09770, AT1G49690, AT4G12360, AT1G29418, AT4G34380, AT5G51390, AT1G02750, AT1G52330, AT1G01990, AT2G11005, AT5G48800, AT2G03630, AT5G40690, AT1G23040, AT2G30150, AT2G29770, UBQ9, MEK1, SLD5, FTIP1, AT5G55840, AT1G51035, HY5,
LAC17, MYB31, PSKR2, AT1G69470, AT3G16880, AT1G71070, AT2G26850, AT4G09130, AT2G34530, AT1G64820, CRR28, HB-8, AT3G27027, AT1G12855, AT2G40802, PRP39-2, AT3G13820, AT2G38240, SUF4, AT5G17190, ABCB12, AT4G26380, SMAP2, AT1G33600, BIG,
AT3G19330, AGP15, EBS3, AT5G05240, AT3G55590, AT5G12100, AT1G12130, ADF2, SWI1, AT2G32550, AT1G49832, SOS2, AT1G21520, UGT71C2, LCR44, AT4G05260, AT3G19320, XIJ, AT2G35120, AT4G39880, CBL7, TOP1BETA, AT4G18540, AT1G77122, DRP4A,
AT3G51410, AT2G42980, RLP55, MAP1D, AT3G01319, AT5G03345, GT13, AT3G30805, MGP4, AT4G18110, AT3G23770, NAC064, AT5G61190, AT1G77780, AT1G20220, STP11, AT1G52565, AT1G20990, AT1G09794, AT3G29300, KING1, EIN4, ICK1, AT5G33898, AT3G52905,
GAMMA CAL2, EMB1030, RPL24A, AT5G28320, SPL5, WRKY40, KCR2, AT1G16905, AT5G13200, AT3G45965, AT4G34480, PRAF1, MAP65-8, AT5G48420, AT1G76700, AT1G65180, RIC5, AT1G26450, AGT2, NUDT6, AT5G54300, AT5G22780, AT5G16880, MIR165a, AGL101,
SEC15A, AT4G24310, EDS5, LUL4, ENDO5, AT1G19310, AT1G55460, AT1G74640, AT3G58020, FIB1, SRS4, HSFA3, AT1G02740, AT3G21338, RABA1d, ESP, PCNA2, AGC1.5, GSNAP, RR17, AT5G20856, SPL3, AT5G01570, AT4G38840, EMB3131,
BGLU1, VCS, PDF1.2c, AT2G46670, AT1G50080, RTM2, RHB1A, ABCG14, AT3G24210, AT4G12590, AT1G57860, AT4G18310, AT2G24410, AT1G26270, RR20, AT5G05220, AT3G05340, JOSL, AT5G17740, AT1G27610, TRM30, AT4G11020, AT2G33390, AT4G25550, AT4G00467,
AT5G01940, AT3G54550, HVA22G, AT5G53780, AT5G56890, AT5G26848, MS2, AT3G46080, AT1G08040, SAG20, AT1G35890, GSL03, AT1G09400, AT1G51900, MIR156e, AT1G08790, AT3G04300, DREB2A, AT3G45440, AT5G55430, AT5G23400, AT1G60640, AT1G24040, AT1G50120, CYTC6A,
MSL6, IMPA-1, AT2G27505, AT3G58590, AT1G49830, AT4G38050, AT1G05150, AT2G03200, AT3G52072, AT4G30330, AT5G55507, AT2G40520, AT5G15660, PP2-B11, AT5G66050, GIF2, CYP711A1, TET13, AT1G66180, AT3G52330, AT5G50070, UGE1, AT2G25330, IRX15-L, AT5G10120,
MAP2A, AT1G29020, AT1G57720, ARA7, LRE, AT1G51402, AT1G34050, FUT12, AT1G32570, AT2G33220, AT4G08640, AT3G22910, AT2G37310, VCL1, AT3G44510, WRKY23, AT4G19370, AT3G23420, AT3G47480, RTFL11, AT2G47560, AT2G46910, AT1G32160, AUG4, AT2G38660,
MYB36, LQY1, AT5G22660, AT5G14105, ZKT, AT2G17442, AT4G37022, AT4G17860, AT2G21550, AT4G36660, MIR778, AT1G60420, ERD2, AT1G35614, NRPB10, AT4G25290, AT1G50660, AT1G65170, EIR1, AT3G58280, AT5G04790, AT4G29650, AT3G27331, AT1G80320, AT1G46840,
AT2G06908, AT3G26540, AT4G03620, AT4G05240, AT1G05925, AT1G26200, AGL103, AT2G25370, PNP-A, AT1G79620, AT2G24395, AT4G30170, AT5G42740, AT3G24840, AT3G46800, AT5G12280, AT3G24535, WRKY50, AT4G14390, AT3G60070, ROP1, ABCG38, AT4G27890, AT3G19010, AT1G73780,
UBP3, AT2G34185, AT3G45480, AT5G55460, AT3G10526, AT4G15970, AT2G22360, AT1G21470, AT4G05310, UMAMIT6, AT2G15300, AT3G05130, AT2G41225, AT3G22030, AT5G28960, PAP18, AT3G22800, AT5G56050, CPL2, SNRK2.3, AT1G10586, SDH1-2, SAPX, AT5G06165, AT2G26440,
ARO1, AT1G63570, AT3G57360, AT1G24030, AT4G28460, AT1G62010, GSTU8, AT3G14170, SNRK2.5, SRO2, AT2G46620, AT5G52270, ACBP3, AT1G43860, AT1G06148, AT4G10700, AT4G28790, AT5G54100, SCL21, AT4G16560, AT4G19820, AT5G37200, AT4G22265, AT1G49420, AT4G28160,
AT4G25692, AT5G61240, AT3G24240, AT1G33840, BCAT7, AT1G78720, PIF7, AT1G11860, OTP86, AT5G55508, AT2G25980, AT3G05835, AT2G19750, AT3G28020, ATGP4, GIF3, AT3G62285, AT4G31200, AT1G35330, AT5G10310, HTA7, AT2G27410, AT3G24570, AT5G46920, AT3G03360,
AT4G31805, AT3G47150, AT2G02050, PGLP2, AT1G67600, AT3G56230, AT5G24070, AT3G10180, AT5G40405, AT5G57760, AT1G20210, AT2G16450, AT3G52605, AT4G39345, AT1G53345, AT5G62576, AT2G16592, NGA1, ABCI1, AT5G56060, NBP35, AT1G49980, LCR41, AT3G60328, AT1G69572,
AT4G21920, HIK, AT4G26180, ANX2, AT2G18190, AT5G60290, AT2G35430, sks10, sks14, AT3G50210, AT3G46870, AT5G14150, AT5G56880, AT2G05360, DVL21, AT5G48835, AT1G16950, HKT1, PDF1A, AT1G31940, AT4G02880, ARA1, BZIP28, LGT5, PDK1,
VPS37-1, AT5G41774, AT4G30730, SBH2, AT5G02480, AT1G49140, UBC25, LCR15, AT5G61360, AT5G44950, AT4G09649, SLK2, AT2G44360, AT3G06170, ARF22, AT4G21250, BEE2, AT3G29310, AUG1, SYP42, PKS1, MPK15, AT4G32780, LigB, AT5G51260,
AT5G49780, bZIP43, hemb2, EMB1793, ANAC087, AT3G24614, EP1, AT1G70500, DAC, AT3G18510, HA8, AT3G23080, AT2G10930, AT1G14688, AT3G10113, AT5G01790, AT1G60750, BAG2, BPM3, UBP11, AT5G18850, CBL, AT4G26770, AT4G22380, AT4G35120,
AT4G08740, AT4G32090, AT4G29905, AT5G04310, AT3G23930, AT5G42460, AT2G25260, AT4G02425, AT4G32950, AT5G27395, CIP4, PRA8, GAUT10, AT3G05160, AT1G14430, ADF6, SIS3, G18F, AIG1, AT1G11060, AT4G02930, AT5G55270, U12, AT2G40240, AT5G10050,
CLE22, AT5G61140, FUT2, AT5G67550, AT1G56400, AT1G27620, AT1G66820, AT5G45790, AT1G70360, AT2G40250, AT3G50710, TT1, AT4G17780, AT4G35733, PBA1, FTSZ2-2, AT2G34610, AT2G17710, AT5G40050, AT5G51180, AT3G27328, AT3G07810, AT1G12451, AT5G41614, ASP2,
AT2G30180, AT2G28590, AT4G06490, AT3G62120, ATMPK13, EIF3G2, CHX20, AT1G54730, AT1G61390, AT1G72840, AT5G18970, AT1G30350, AT4G00780, DD46, AT5G48385, AT1G48430, AT4G13550, SYTB, ARFA1D, AT5G49350, AT5G17130, AT4G31330, hemf2, AT5G28010, AT3G16330,
AT2G19910, CRK5, AT3G53965, MLP168, TK1a, JAZ11, AT2G33850, AT1G25570, SLG1, LGO, MYB63, P4H13, AT2G20720, AT3G58890, TBL43, AT1G30660, NAC036, AT3G08520, HEN2, AT3G21755, AT5G11560, GSTU16, TOM22-I, GER1, AT3G24615,
ROPGEF9, AT3G13882, HIS1-3, AT3G54390, AT1G06330, AT5G16300, iPGAM1, EC1.2, AT4G18070, AT2G40400, AT3G46666, AT2G28810, IAA20, AT3G48220, AT4G24380, bZIP7, AT1G30170, AT1G07450, TAPX, AT5G67510, AT4G07950, AT1G69325, RAD23C, AT3G54680, LECRKA4.3,
U1A, AT4G29360, STN1, AT1G64150, AT3G58410, ACYB-2, AT5G54148, AT2G34355, AT4G28430, AT3G59240, AT1G14210, AT1G64020, AT3G32160, AT4G29070, AT2G04039, AT3G03405, AT3G15111, AT5G66310, AT3G15290, LSMT-L, AT5G06685, SCRL6, AT1G32710, AT5G13500, HAF01,
AT5G51840, ZF1, RCD1, CLE13, ORP4A, AT2G41475, AT5G25850, AT2G17740, AT3G56540, PP2-A7, AT3G15380, TRXF2, AT1G03250, AT1G63520, AT3G53040, TRANS11, cPT9, AT4G14480, AT2G05420, AT3G04930, AT5G17280, BG3, AT1G48280, SK13, AT2G35945,
AT1G15370, RWA4, AT5G51830, ATCSA-1, AGP4, AT2G12405, AT3G61390, AT1G70340, AT5G50330, SCRL13, ARPC3, AT4G23510, AT2G25990, GLP10, AT2G45920, BGAL10, MIR852, AT5G40080, AT3G22080, AT4G10420, AT1G07120, TES, AT1G33350, AT4G28440, AT5G08565,
AT1G32880, AT3G43970, AT3G61680, AT5G57080, AT2G02870, AT4G23360, AT3G13580, ATL63, AT1G66855, AtIPCS1, AT2G19090, AT1G72460, AT3G62280, AT1G70430, AT3G55550, CYSB, AT5G04010, GSL11, AT3G09863, AT5G35375, AT4G17000, CRR4, SYP131, CIP1, ftsh10,
AT1G53233, AT1G28020, AT2G32730, AT1G27100, AT1G78110, MIR416, CYP81D3, HCD1, AT1G56100, EDA1, AT5G56790, AT3G17680, AT2G28680, AT2G13950, AT3G06750, MOS11, PAH1, SCRL23, bZIP6, AT2G42930, TAF11b, AT5G09800, AT1G70640, AT3G19300, AHP4,
AT2G32870, AT1G64065, NET4B, AT3G20260, AT5G46490, AT5G67430, AT5G26146, AT5G57345, AT1G59675, AT4G16745, AT3G09510, AT2G20515, AT3G61389, AT1G18990, AT1G63100, AT1G02540, AT1G17910, AT5G15810, SIB2, AT3G10780, AT3G45310, AT5G66500, AT5G57820, AT1G19190, OFP4,
UBC29, NAC042, TPR3, AT5G42490, AT3G01324, AT2G02900, AT1G07440, IQD31, AT5G48830, emb2731, NTMC2T2.1, AT5G67640, AT4G30600, IQD30, AT1G50910, WRKY18, AT5G48335, CYP71A22, AT4G10112, GRP3S, AT1G33820, AT5G60700, AT4G26460, ACOS5, AT3G15940,
AT1G68330, AT3G58330, AT2G38250, AT3G28230, AT2G33200, SDG38, AT1G52315, FUT5, AT3G28580, AT1G52220, APK4, AT1G73320, AT5G09580, CBL6, AT5G52130, AT5G43520, COBL6, PTR1, AT2G32500, MIR156h, AT5G38212, CAM5, PLA2-BETA, AT1G76820, NF-YA4,
AT5G53590, AT4G13615, PDE247, AT1G62935, AT4G12065, AT5G51340, AT3G28193, ATLIG4, HB-7, NDR1, AT3G05602, AT5G44270, AT4G27300, AT5G48680, AT2G30300, AT2G12170, AT2G05518, AT5G41050, AT5G63010, GH9B14, AT1G61097, ABCE3, ABCI13, AT2G29320, SRPK4,
AT1G19390, AT4G03450, KUP11, GH9B15, AT3G58340, AT1G76405, AT1G50100, AT2G03565, SQD1, LGT8, AT1G35340, GIS, AT3G21460, AT1G74875, AT1G27050, AT2G18900, AT4G21903, AT1G06580, AT1G22980, AT1G21695, AT2G06904, EXPB1, ZIP2, AT1G72620, AT2G37840,
AT3G43829, AT3G28510, TRZ1, MEE45, AT1G69485, HON4, AT1G54680, AT1G68950, AT2G24300, AT4G03830, ERL2, AT1G56085, AT4G13620, AT3G15120, U6-29, AT5G59050, AT5G58412, HB2, AT5G26100, ATKRS-1, RPL3B, AT5G16160, LBD25, AT2G35920, PRMT10,
AT1G69890, PTM, HB16, RAD51, AT1G26680, AT1G60720, VAB2, MIR400, AT1G24267, AT1G24430, AT5G39000, AT4G11690, AT5G62420, AT1G22750, AT4G14730, CR4, TET2, AT5G45730, AT5G24500, EDA16, AT5G53592, AT1G63855, AT3G43850, MEF8, AT5G42050,
MIR835, AT2G19080, EMB3111, AT4G30910, AT4G15890, BGLU21, SAUR28, AT1G43145, AT1G05090, AT5G13225, SNRK2-8, AT1G02550, SCE1, AT5G13400, AT2G27610, A7, BSK1, AT3G27865, Fes1C, GPX3, UNE17, AT1G51805, AT4G38820, ETG1, VAP27-1,
AT2G35170, AT2G13273, ARK2, HT1, SBTI1.1, SR, AT4G22390, AT5G39580, AT5G63690, AT5G55980, AT5G28781, STE14A, AT1G07500, SCL30A, AT3G26700, CRK7, AT2G35830, AGO2, RIC2, AT3G47836, AT3G58320, WRKY8

Regulon: NTM1 binding targets
Family: NAC
Product: NAC with transmembrane motif1
GEO sample: GSM1925593
